Gene set: abnormality of the musculature of the hand
Species: Homo sapiens
Database: Harmonizome dataset HPO Gene-Disease Associations
Link: http://compbio.charite.de/hpoweb/showterm?id=HP:0001421
Set type: phenotype
Association: gene-phenotype associations by mapping disease genes to disease phenotypes
Measurement: association by data aggregation

Genes (20):
PLOD3 HOXA13 SLC39A13 SPG11 FGFR3 MYH7 STIM1 FGF10 ALS2 GARS1 KANSL1 SALL4 TRPV4 BSCL2 SLC52A3 FBXO38 FGFR2 RPL11 NEFL DCTN1
